Organism: Homo sapiens
Source: Orphanet rare diseases and associated genes

Associated genes (1):
- PPM1D (protein phosphatase, Mg2+/Mn2+ dependent 1D): disease-causing germline mutation(s), PMID:28343630 PMID:7183572 PMID:37385405

Disease: Jansen-de Vries syndrome
A rare multiple congenital anomalies/dysmorphic syndrome characterized by mild to severe intellectual disability and/or developmental delay, speech delay, behavioral problems (attention deficit-hyperactivity disorder, autism and anxiety disorders, outgoing hyper-social personality), periods of fever and cyclic vomitting. Most patients manifest additional clinical features, including gastrointestinal symptoms (poor feeding and constipation), facial dysmorphism (broad forehead, low-set posteriorly rotated ears, upturned nose and broad mouth with thin upper lip), small hands and feet often with brachydactyly, short stature, high pain threshold and/or hypersensitivity to sound, hypotonia and broad-based gait.
Identifier: ORPHA:653767
Parent terms: is a Multiple congenital anomalies/dysmorphic syndrome-intellectual disability; is a Genetic multiple congenital anomalies/dysmorphic syndrome-intellectual disability
